sterol transfer activity
Sus scrofa, Gene Ontology annotations

Removes a sterol from a membrane or a monolayer lipid particle, transports it through the aqueous phase while protected in a hydrophobic pocket, and brings it to an acceptor membrane or lipid particle.

Identifier: GO:0120015
Synonyms: sterol carrier activity
Parent terms: is a lipid transfer activity
Child terms with annotated genes: cholesterol transfer activity (18)
Aspect: molecular function
Evidence codes: IEA electronic annotation

Genes annotated directly (2):
- ARV1 (ARV1 homolog, fatty acid homeostasis modulator): enables, IEA
- OSBP (oxysterol binding protein): enables, IEA

Further genes annotated to more specific terms (18):
APOA1, PPP1R1B, TSPO, ABCG1, NPC1, APOB, ABCA1, STARD3NL, APOE, MTTP, APOA5, ABCG5, APOA4, GRAMD1C, STARD4, GRAMD1B, STAR, STARD5
